Phenotype: Renal Fanconi syndrome
Species: Homo sapiens
Database: Human Phenotype Ontology gene annotations
Description: An inability of the tubules in the kidney to reabsorb small molecules, causing increased urinary loss of electrolytes (sodium, potassium, bicarbonate), minerals, glucose, amino acids, and water.
Identifier: HP:0001994
Synonyms: De toni-fanconi-debre syndrome; Renal tubular fanconi syndrome
Parent terms: is a Renal tubular acidosis; is a Abnormal renal tubular resorption

Genes with this phenotype in their diseases (25):
- SLC12A3 (solute carrier family 12 member 3): Gitelman syndrome (ORPHA:358, very rare)
- RRM2B (ribonucleotide reductase regulatory TP53 inducible subunit M2B): Rod-Cone Dystrophy, Sensorineural Deafness, and Fanconi-Type Renal Dysfunction (OMIM:268315, 6/6)
- SCO1 (synthesis of cytochrome C oxidase 1): mitochondrial complex IV deficiency, nuclear type 1 (OMIM:220110)
- SURF1 (SURF1 cytochrome c oxidase assembly factor): mitochondrial complex IV deficiency, nuclear type 1 (OMIM:220110)
- COX10 (cytochrome c oxidase assembly factor heme A:farnesyltransferase COX10): mitochondrial complex IV deficiency, nuclear type 1 (OMIM:220110)
- VPS33B (VPS33B late endosome and lysosome associated): Arthrogryposis-renal dysfunction-cholestasis syndrome (ORPHA:2697, frequent)
- IVD (isovaleryl-CoA dehydrogenase): Isovaleric acidemia (ORPHA:33, very rare)
- POLRMT (RNA polymerase mitochondrial): combined oxidative phosphorylation deficiency 55 (OMIM:619743, 1/8)
- OCRL (OCRL inositol polyphosphate-5-phosphatase): oculocerebrorenal syndrome (OMIM:309000)
- MT-TN (mitochondrially encoded tRNA asparagine): mitochondrial complex IV deficiency, nuclear type 1 (OMIM:220110)
- MT-TS1 (mitochondrially encoded tRNA serine 1 (UCN)): mitochondrial complex IV deficiency, nuclear type 1 (OMIM:220110)
- CTNS (cystinosin, lysosomal cystine transporter): nephropathic cystinosis (OMIM:219800, 14/15); Juvenile nephropathic cystinosis (ORPHA:411634, frequent); Infantile nephropathic cystinosis (ORPHA:411629, very frequent)
- FASTKD2 (FASTK mitochondrial RNA regulator 2): mitochondrial complex IV deficiency, nuclear type 1 (OMIM:220110)
- HNF1B (HNF1 homeobox B): HNF1B-related autosomal dominant tubulointerstitial kidney disease (ORPHA:93111, occasional)
- TACO1 (translational activator of cytochrome c oxidase I): mitochondrial complex IV deficiency, nuclear type 1 (OMIM:220110)
- HNF4A (hepatocyte nuclear factor 4 alpha): Congenital hyperinsulinism due to HNF4A deficiency (ORPHA:263455, frequent)
- PIGA (phosphatidylinositol glycan anchor biosynthesis class A): Paroxysmal nocturnal hemoglobinuria (ORPHA:447, very rare)
- CLCNKB (chloride voltage-gated channel Kb): Gitelman syndrome (ORPHA:358, very rare)
- SCO2 (synthesis of cytochrome C oxidase 2): mitochondrial complex IV deficiency, nuclear type 1 (OMIM:220110)
- COX15 (cytochrome c oxidase assembly factor COX15): mitochondrial complex IV deficiency, nuclear type 1 (OMIM:220110)
- FAH (fumarylacetoacetate hydrolase): tyrosinemia type I (OMIM:276700)
- COA8 (cytochrome c oxidase assembly factor 8): Non-progressive predominantly posterior cavitating leukoencephalopathy with peripheral neuropathy (ORPHA:436271, frequent)
- BCS1L (BCS1 ubiquinol-cytochrome c reductase complex chaperone): GRACILE syndrome (ORPHA:53693, very frequent)
- COX6B1 (cytochrome c oxidase subunit 6B1): mitochondrial complex IV deficiency, nuclear type 1 (OMIM:220110)
- VIPAS39 (VPS33B interacting protein, apical-basolateral polarity regulator, spe-39 homolog): Arthrogryposis-renal dysfunction-cholestasis syndrome (ORPHA:2697, frequent)
